Organism: Homo sapiens
Source: Harmonizome dataset HMDB Metabolites of Enzymes
Set type: metabolite
Association: protein-metabolite associations by manual literature curation
Measurement: association by literature curation

Genes (10):
CACNA1S, CYP3A7, CYP3A4, CACNA1C, ABCB1, CYP1A2, CYP3A5, CACNB2, CACNA2D1, CACNA1D

Gene list: Nisoldipine
Link: http://www.hmdb.ca/metabolites/HMDB14545
